Compounds and their targets, DrugCentral
Organism: Homo sapiens
Each line gives the genes, then the name.

IL1B (antibody binding; mechanism of action; cytokine) -> canakinumab
IL1R1 (antagonist; mechanism of action; pKd 7.82; membrane receptor); IL1RAP (antagonist; mechanism of action; pKd 7.82; membrane receptor) -> anakinra
IL23A (inhibitor; mechanism of action; pKd 11; cytokine) -> risankizumab
IL2RA (agonist; mechanism of action; membrane receptor); IL2RB (agonist; mechanism of action; membrane receptor); IL2RG (agonist; mechanism of action; membrane receptor) -> aldesleukin
IL2RA (antibody binding; mechanism of action; membrane receptor); IL2RB (antibody binding; mechanism of action; membrane receptor); IL2RG (antibody binding; mechanism of action; membrane receptor) -> denileukin diftitox
IL2RA (antibody binding; mechanism of action; pKd 10; membrane receptor) -> basiliximab
IL2RA (antibody binding; mechanism of action; pKd 8; membrane receptor); IL2RB (antibody binding; mechanism of action; pKd 8; membrane receptor); IL2RG (antibody binding; mechanism of action; pKd 8; membrane receptor) -> daclizumab
IL3RA (binding agent; mechanism of action; membrane receptor); CSF2RB (binding agent; mechanism of action; membrane receptor) -> tagraxofusp
IL4R (antibody binding; mechanism of action; pIC50 11.06; membrane receptor) -> dupilumab
IL5 (antibody binding; mechanism of action; pKd 10.092; cytokine) -> reslizumab
IL5 (antibody binding; mechanism of action; pKd 10; cytokine) -> mepolizumab
IL5RA (antibody binding; mechanism of action; pKd 10.959; membrane receptor) -> benralizumab
IL6 (antibody binding; mechanism of action; cytokine) -> siltuximab
IL6R (antagonist; mechanism of action; pKd 8.82; membrane receptor); IL6ST (antagonist; mechanism of action; pKd 8.82; membrane receptor) -> satralizumab
IL6R (antibody binding; mechanism of action; membrane receptor); IL6ST (antibody binding; mechanism of action; membrane receptor) -> tocilizumab
IL6R (antibody binding; mechanism of action; pKd 11.1; membrane receptor); IL6ST (antibody binding; mechanism of action; pKd 11.1; membrane receptor) -> sarilumab
IMPDH1 (inhibitor; mechanism of action; pKi 7.481; enzyme); IMPDH2 (inhibitor; mechanism of action; pKi 8.155; enzyme) -> mycophenolate mofetil
IMPDH1 (pKi 7.48; enzyme); IMPDH2 (pKi 8.22; enzyme) -> mycophenolic acid
INSR (agonist; mechanism of action; kinase) -> insulin glargine
INSR (agonist; mechanism of action; kinase) -> insulin degludec
INSR (agonist; mechanism of action; kinase) -> insulin aspart
INSR (agonist; mechanism of action; kinase) -> insulin detemir
INSR (agonist; mechanism of action; kinase) -> insulin lispro
INSR (agonist; mechanism of action; kinase) -> insulin glulisine
INSR (pIC50 5.854; kinase); IGF1R (agonist; mechanism of action; pIC50 8.31; kinase) -> mecasermin
IRAK4 (inhibitor; pIC50 6.21; kinase); MET (inhibitor; mechanism of action; pIC50 8.77; kinase) -> tepotinib
ITGA4 (antibody binding; mechanism of action; adhesion); ITGB1 (antibody binding; mechanism of action; adhesion); ITGB7 (antibody binding; mechanism of action; adhesion) -> natalizumab
ITGA4 (antibody binding; mechanism of action; pIC50 8.3; adhesion); ITGB7 (antibody binding; mechanism of action; pIC50 8.3; adhesion) -> vedolizumab
ITGAL (antibody binding; mechanism of action; pKd 11.4; adhesion) -> efalizumab
ITGB3 (antibody binding; mechanism of action; adhesion); ITGA2B (antibody binding; mechanism of action; adhesion) -> abciximab
ITGB3 (inhibitor; mechanism of action; pIC50 6.244; adhesion); ITGA2B (inhibitor; mechanism of action; pIC50 6.244; adhesion) -> eptifibatide
ITGB3 (inhibitor; mechanism of action; pIC50 7.959; adhesion); ITGA2B (inhibitor; mechanism of action; pIC50 7.959; adhesion) -> tirofiban
KCNH2 (blocker; mechanism of action; pKi 8.19; ion channel); KCNK2 (ion channel); KCNH1 (blocker; pIC50 7.5; ion channel) -> dofetilide
KCNH2 (blocker; pIC50 8; ion channel) -> ibutilide
KCNH2 (pEC50 7.44; ion channel); XDH (inhibitor; mechanism of action; pKi 9.22; enzyme) -> febuxostat
KCNH2 (pIC50 3.04; ion channel); SLC47A1 (pIC50 4.75; transporter); RCE1 (pAC50 4.39; enzyme) -> levofloxacin
KCNH2 (pIC50 4.1; ion channel); DPP4 (inhibitor; mechanism of action; pIC50 9.046; enzyme) -> evogliptin
KCNH2 (pIC50 4.23; ion channel) -> clarithromycin
KCNH2 (pIC50 4.3; ion channel) -> grepafloxacin
KCNH2 (pIC50 4.41; ion channel); DPP4 (inhibitor; mechanism of action; pKi 9.097; enzyme) -> omarigliptin
